# type B pancreatic cell apoptotic process

Organism: Bos taurus
Source: Gene Ontology annotations
Aspect: biological process
Evidence codes: IEA electronic annotation

Any apoptotic process in a type B pancreatic cell, a cell located towards center of the islets of Langerhans that secretes insulin.

Genes annotated directly (1):
- RYR2 (ryanodine receptor 2): involved in, IEA

Identifier: GO:0097050
Synonyms: pancreatic B cell apoptosis; pancreatic beta cell apoptosis
Parent terms: is a epithelial cell apoptotic process
